Organism: Caenorhabditis elegans
Source: Alliance of Genome Resources disease annotations
Evidence codes: IEA electronic annotation

Associated genes (2):
- fpn-1.1 (Solute carrier family 40 member): implicated via orthology, IEA based on SLC40A1 (Hsa), Slc40a1 (Mmu)
- fpn-1.2 (Solute carrier family 40 member): implicated via orthology, IEA based on SLC40A1 (Hsa), Slc40a1 (Mmu)

Disease: hemochromatosis type 4
A hemochromatosis that has material basis in heterozygous mutation in the SLC40A1 gene on chromosome 2q32.
Identifier: DOID:0111028
Synonyms: autosomal dominant hereditary hemochromatosis; ferroportin disease; hemochromatosis, autosomal dominant; hemochromatosis due to defect in ferroportin; HFE4
Parent terms: is a hemochromatosis
